Organism: Mus musculus
Source: Mouse Genome Informatics, Mammalian Phenotype annotations of single-gene genotypes

Genes whose perturbation gives this phenotype (3):
- 4930463O16Rik (RIKEN cDNA 4930463O16 gene): 4930463O16Rik<em1Bmpe>/4930463O16Rik<em1Bmpe> PMID:34277642
- Wfs1 (wolframin ER transmembrane glycoprotein): Wfs1<tm1Koks>/Wfs1<tm1Koks> PMID:19664290
- Cnr1 (cannabinoid receptor 1): Cnr1<tm1Map>/Cnr1<tm1Map> PMID:17395184

Phenotype: increased sperm motility
increased mobility of the spermatozoa
Identifier: MP:0031426
Synonyms: enhanced sperm motility
Parent terms: is a abnormal sperm motility
Child terms with annotated genes: increased sperm progressive motility (1)
